abdominal 2 lateral pentascolopidial chordotonal organ lch5
Drosophila melanogaster, FlyBase phenotype annotations (phenotypic class, or the anatomical structure affected)

Any abdominal lateral pentascolopidial chordotonal organ lch5 (FBbt:00002831) that is part of some abdominal segment 2 (FBbt:00000023).

Identifier: FBbt:00002833
Parent terms: is a abdominal lateral pentascolopidial chordotonal organ lch5; part of larval abdominal segment 2

Genes whose perturbation gives this phenotype (18):
- abd-A (abdominal A): abd-A<M1> PMID:1353440
- aos (argos): aos<257> PMID:8608867; aos<hs.PSa> PMID:8608867
- ato (atonal): ato<1> PMID:8917575
- btd (buttonhead): btd<XA> PMID:8892232; btd<XG> PMID:8892232; btd<XO> PMID:8892232
- drk (downstream of receptor kinase): drk<unspecified> PMID:9056779
- Egfr (Epidermal growth factor receptor): Egfr<f6> PMID:9056779
- gcm (glial cells missing): gcm<ΔP1> PMID:7553843
- hth (homothorax): hth<dtl-H321> PMID:8060613; hth<dtl-J186> PMID:8060613
- insc (inscuteable): insc<3> PMID:7615665
- lola (longitudinals lacking): lola<5D2> PMID:8050351; lola<2B13> PMID:8050351
- Nrg (Neuroglian): Nrg<l10> (heat sensitive) PMID:9058324
- pnt (pointed): pnt<07825Δ78> PMID:9056779
- Ras85D (Ras oncogene at 85D): Ras85D<e2F> PMID:9056779
- rho (rhomboid): rho<6> PMID:9056779; rho<hs.PSt> PMID:9056779; rho<6> PMID:8608867
- rib (ribbon): rib<1> PMID:9286684
- Sos (Son of sevenless): Sos<unspecified> PMID:9056779
- spi (spitz): spi<unspecified> PMID:9056779
- vvl (ventral veins lacking): vvl<M638> PMID:8060613; vvl<H599> PMID:8060613; vvl<H76> PMID:8060613
